crc
Homo sapiens, Harmonizome dataset GeneRIF Biological Term Annotations

Set type: biological term
Association: gene-biological term associations from literature-supported statements describing functions of genes
Measurement: association by literature curation

Genes (429):
ABCB1, ABCC1, ABCC2, ABCG2, ACRBP, ADHFE1, ADIPOQ, ADM, AGER, AHSG, AIMP1, AKAP9, AKT1, ANGPTL4, APC, APOE, AQP1, AQP3, ARHGDIA, ATRX, AURKA, AZGP1, B2M, BAMBI, BCAT1,
BDNF, BIRC5, BMP2, BMP4, BMPR2, BNIP3, BRAF, BRAP, BRCA1, BTF3, BTG4, C3, CACYBP, CALB2, CARD8, CASP10, CASP8, CASP9, CAT, CCDC7, CCL20, CCL21, CCL7, CCND1, CCR6,
CCR7, CD24, CD40, CD44, CD47, CD8A, CDC25A, CDH1, CDKN1A, CDKN1B, CDKN2A, CDX1, CEACAM1, CEACAM5, CEMIP, CHEK2, CHFR, CLC, CLOCK, CLU, COPS5, CSK, CTLA4, CTNNB1, CTSD,
CX3CL1, CX3CR1, CXCL12, CXCL14, CXCL8, CXCR4, CYP1A1, CYP1A2, CYP2C19, CYP2C9, CYP2W1, DACH1, DCC, DEAF1, DEPTOR, DES, DICER1, DNAJB8, DNMT3A, DNMT3B, DOK2, DPEP1, DUSP10, DVL1, EDNRB,
EEF1E1, EFNA1, EGFL8, EGFR, EGLN1, ELF3, EPHB4, EPHX1, ERBB2, ERBB3, ERCC1, ESM1, ETS1, ETV4, EZH2, EZR, FCGR2A, FCGR3A, FDPS, FES, FGFR2, FGL2, FLT1, FMNL2, FMO3,
FOS, FOXP3, FOXQ1, FPGS, FSCN1, FUT4, GADD45B, GALNT12, GBP1, GC, GDF15, GEMIN2, GGH, GH1, GMDS, GSDME, GSTM1, GSTP1, GSTT1, GUCY2C, HIF1A, HLA-E, HLTF, HMGA2, HMGB1,
HNF4A, HOPX, HP, HPGD, HPP1, HRAS, HSD17B1, HSP90AA1, HSPA5, ICAM1, ID2, ID4, IDH1, IDH2, IFNAR1, IFNG, IGF1, IGFBP3, IGFBP7, IKBKB, IL10, IL12A, IL12B, IL16, IL23A,
IL4R, IL6, IL6R, ILK, IRS1, ITGAV, ITLN1, JAK1, JAK3, JUN, KCNN4, KIT, KLK10, KLRK1, KRAS, KRT20, KRT8, L1CAM, LASP1, LATS1, LCN2, LDHB, LEP, LGR5, LOX,
LPCAT1, LRP1, LRRC3B, MACC1, MALAT1, MANBA, MAPK1, MDM2, MET, MGMT, MIF, MIR106A, MIR107, MIR126, MIR133B, MIR135B, MIR141, MIR143, MIR144, MIR145, MIR148A, MIR17, MIR181A2, MIR182, MIR196A2,
MIR200A, MIR20A, MIR21, MIR221, MIR28, MIR29A, MIR30A, MIR31, MIR32, MIR338, MIR34A, MIR34B, MIR34C, MIR375, MIR378A, MIR429, MIR625, MIR92A1, MIR93, MIRLET7A1, MLH1, MME, MMP12, MMP13, MMP14,
MMP2, MMP21, MMP7, MMP9, MPG, MSH2, MSH6, MTA1, MTDH, MTHFR, MTOR, MTR, MTRR, MUC12, MUC2, MUTYH, MYC, MYD88, NAMPT, NANOG, NAT2, NDRG1, NDRG2, NEDD9, NEIL1,
NEIL2, NEWENTRY, NFKB1, NFKBIA, NHERF1, NOD1, NOD2, NOS3, NOTCH1, NPM1, NPY, NR4A1, NR4A2, NRCAM, NTRK2, ONECUT2, OSMR, OTX1, PAK5, PCAT1, PCDH10, PDCD4, PDGFB, PENK, PIK3CA,
PKM, PLA2G2A, PLSCR1, PMS2, POLD1, POLD3, POLE, PPARG, PRDX2, PREP, PRNCR1, PROM1, PROX1, PSMD10, PTEN, PTGS2, PTP4A3, PTPRC, PTPRJ, PVT1, RAC1, RAD21, RASSF1, RB1, RECK,
REG4, REST, RETN, RGS2, RNF41, ROR2, RPS6KB1, RUNX3, RXRA, S100A4, S100A6, S100A8, S100A9, SAA1, SATB2, SCN1A, SEL1L, SELENBP1, SEMA3F, SEPTIN9, SERPINA1, SERPINA12, SERPINF1, SETD1B, SFRP1,
SFRP2, SFRP4, SHROOM2, SIAH1, SIRT1, SLC35C1, SMAD2, SMAD3, SMAD4, SMAD7, SMUG1, SNAI1, SNX1, SORT1, SOX2, SOX9, SPARC, SPP1, STAT3, STAT5A, STAT5B, STMN1, SYK, TAGLN, TAP1,
TBXT, TCF12, TCF3, TCF7L2, TDG, TERT, TFAM, TFAP4, TFPI2, TGFB1, TGFBR1, TGFBR2, THBS1, TIMP1, TIMP2, TMEM8B, TMPRSS4, TNF, TNFRSF10A, TNFRSF10B, TNFRSF11B, TNFSF13, TP53, TP63, TP73,
TPSAB1, TRAK1, TRAP1, TRAPPC4, TRIB3, TWIST1, TYMP, TYMS, UCHL1, UGT1A, UGT1A1, UNC5B, UNG, USP22, VASH1, VAV1, VCAM1, VDR, VEGFA, VIM, WIF1, WNT5A, XRCC1, XRCC2, YAP1,
ZAP70, ZBTB16, ZBTB24, ZEB1
